# cardiac muscle cell contraction (GO:0086003)

Organism: Mus musculus
Source: miEAA, GO Annotations indirect mature

microRNAs (50):
- mmu-miR-292a-5p
- mmu-miR-466b-3p
- mmu-miR-466p-5p
- mmu-miR-466d-5p
- mmu-miR-467f
- mmu-miR-297b-3p
- mmu-miR-467g
- mmu-miR-146a-3p
- mmu-miR-297c-5p
- mmu-miR-466c-3p
- mmu-miR-290a-5p
- mmu-miR-466n-3p
- mmu-miR-466f-3p
- mmu-miR-297b-5p
- mmu-miR-7b-5p
- mmu-miR-466e-3p
- mmu-miR-466m-3p
- mmu-miR-298-5p
- mmu-miR-876-5p
- mmu-miR-669m-3p
- mmu-miR-190a-5p
- mmu-miR-466l-5p
- mmu-miR-1b-5p
- mmu-miR-466o-3p
- mmu-miR-466a-3p
- mmu-miR-466p-3p
- mmu-miR-1198-5p
- mmu-miR-669f-3p
- mmu-miR-709
- mmu-miR-883a-3p
- mmu-miR-24-3p
- mmu-miR-324-3p
- mmu-miR-363-5p
- mmu-miR-706
- mmu-miR-466k
- mmu-miR-466d-3p
- mmu-miR-1187
- mmu-miR-466e-5p
- mmu-miR-1954
- mmu-miR-339-5p
- mmu-miR-145a-5p
- mmu-miR-297a-5p
- mmu-miR-146a-5p
- mmu-miR-511-3p
- mmu-miR-30e-5p
- mmu-miR-466i-5p
- mmu-miR-136-5p
- mmu-miR-466a-5p
- mmu-miR-194-5p
- mmu-miR-883b-3p
